STARD13-IT1
Homo sapiens, Enrichr library lncHUB lncRNA Co-Expression

Set type: genes whose expression correlates most with the named gene across public RNA-seq samples
Resource: https://amp.pharm.mssm.edu/lnchub/

Genes (100):
- PBOV1 (prostate and breast cancer overexpressed 1)
- VMP1 (vacuole membrane protein 1)
- PHC3 (polyhomeotic homolog 3)
- CPLANE1 (ciliogenesis and planar polarity effector complex subunit 1)
- ATXN1 (ataxin 1)
- PROX2 (prospero homeobox 2)
- TAS2R4 (taste 2 receptor member 4)
- LCOR (ligand dependent nuclear receptor corepressor)
- TRIM13 (tripartite motif containing 13)
- POU5F2 (POU domain class 5, transcription factor 2)
- PRSS48 (serine protease 48)
- OR13G1 (olfactory receptor family 13 subfamily G member 1)
- GPR18 (G protein-coupled receptor 18)
- SPDYE5 (speedy/RINGO cell cycle regulator family member E5)
- OR1L6 (olfactory receptor family 1 subfamily L member 6)
- DSPP (dentin sialophosphoprotein)
- PUS7L (pseudouridine synthase 7 like)
- GLIPR1L1 (GLIPR1 like 1)
- TAS2R50 (taste 2 receptor member 50)
- MON2 (MON2 regulator of endosome-to-Golgi trafficking)
- TYW5 (tRNA-yW synthesizing protein 5)
- SPATA12 (spermatogenesis associated 12)
- GCNT7 (glucosaminyl (N-acetyl) transferase family member 7)
- DIP2C-AS1 (DIP2C antisense RNA 1)
- ZNF717 (zinc finger protein 717)
- ANKRD30A (ankyrin repeat domain 30A)
- TAS2R13 (taste 2 receptor member 13)
- ZNF91 (zinc finger protein 91)
- ZBED6 (zinc finger BED-type containing 6)
- CCDC14 (coiled-coil domain containing 14)
- TAS2R31 (taste 2 receptor member 31)
- INTS6 (integrator complex subunit 6)
- KDM7A (lysine demethylase 7A)
- ZMYM2 (zinc finger MYM-type containing 2)
- ZNF678 (zinc finger protein 678)
- GPR52 (G protein-coupled receptor 52)
- PURA (purine rich element binding protein A)
- MUC19 (mucin 19, oligomeric (gene/pseudogene))
- C6orf163 (chromosome 6 open reading frame 163)
- ZNF518A (zinc finger protein 518A)
- TAS2R19 (taste 2 receptor member 19)
- MYSM1 (Myb like, SWIRM and MPN domains 1)
- ZNF81 (zinc finger protein 81)
- KCNRG (potassium channel regulator)
- UBN2 (ubinuclein 2)
- NOTCH2NLA (notch 2 N-terminal like A)
- FRYL (FRY like transcription coactivator)
- ANKAR (ankyrin and armadillo repeat containing)
- AKAP11 (A-kinase anchoring protein 11)
- ZNF782 (zinc finger protein 782)
- SPDYE16 (speedy/RINGO cell cycle regulator family member E16)
- MBD5 (methyl-CpG binding domain protein 5)
- OR14A2 (olfactory receptor family 14 subfamily A member 2)
- ZBTB20 (zinc finger and BTB domain containing 20)
- SUGT1 (SGT1 assembly cochaperone of MIS12 kinetochore complex)
- TAS2R30 (taste 2 receptor member 30)
- OR14K1 (olfactory receptor family 14 subfamily K member 1)
- NEBL (nebulette)
- ANKRD61 (ankyrin repeat domain 61)
- NFAT5 (nuclear factor of activated T cells 5)
- ARL13A (ARF like GTPase 13A)
- ZNF587B (zinc finger protein 587B)
- C11orf65 (chromosome 11 open reading frame 65)
- ZNF891 (zinc finger protein 891)
- OCLM
- STH (saitohin)
- PRSS37 (serine protease 37)
- SHPRH (SNF2 histone linker PHD RING helicase)
- WDR74 (WD repeat domain 74)
- ZNF780B (zinc finger protein 780B)
- SPATA31G1 (SPATA31 subfamily G member 1)
- DGKH (diacylglycerol kinase eta)
- BRWD1 (bromodomain and WD repeat domain containing 1)
- MAK (male germ cell associated kinase)
- KIAA0825 (KIAA0825)
- CD200R1L (CD200 receptor 1 like)
- CCDC7 (coiled-coil domain containing 7)
- FSIP2 (fibrous sheath interacting protein 2)
- SLC9C1 (solute carrier family 9 member C1)
- GDAP2 (ganglioside induced differentiation associated protein 2)
- ADAM20 (ADAM metallopeptidase domain 20)
- KMT2C (lysine methyltransferase 2C)
- ZNF283 (zinc finger protein 283)
- VPS13B (vacuolar protein sorting 13 homolog B)
- TAS2R46 (taste 2 receptor member 46)
- MAP3K2 (mitogen-activated protein kinase kinase kinase 2)
- USP45 (ubiquitin specific peptidase 45)
- ZNF814 (zinc finger protein 814)
- GPR82 (G protein-coupled receptor 82)
- HAPSTR1 (HUWE1 associated protein modifying stress responses)
- IQCJ (IQ motif containing J)
- ZBTB37 (zinc finger and BTB domain containing 37)
- ANKRD36 (ankyrin repeat domain 36)
- TAS2R3 (taste 2 receptor member 3)
- RC3H1 (ring finger and CCCH-type domains 1)
- DNAH14 (dynein axonemal heavy chain 14)
- ZNF460 (zinc finger protein 460)
- INO80D (INO80 complex subunit D)
- N4BP2L2 (NEDD4 binding protein 2 like 2)
- SPDYE1 (speedy/RINGO cell cycle regulator family member E1)
